GO term: negative regulation of low-density lipoprotein particle receptor catabolic process
Species: Gallus gallus
Database: Gene Ontology annotations
Description: Any process that stops, prevents, or reduces the frequency, rate or extent of the chemical reactions and pathways resulting in the breakdown of low-density lipoprotein receptors.
Identifier: GO:0032804
Synonyms: down regulation of low-density lipoprotein receptor catabolic process; down-regulation of low-density lipoprotein receptor catabolic process; downregulation of low-density lipoprotein receptor catabolic process; negative regulation of low-density lipoprotein receptor breakdown; negative regulation of low-density lipoprotein receptor catabolic process; negative regulation of low-density lipoprotein receptor catabolism
Parent terms: is a regulation of low-density lipoprotein particle receptor catabolic process; is a negative regulation of protein catabolic process; is a negative regulation of receptor catabolic process
Regulates: negatively regulates low-density lipoprotein particle receptor catabolic process
Aspect: biological process
Evidence codes: IEA electronic annotation

Genes annotated directly (1):
- FURIN (furin, paired basic amino acid cleaving enzyme): involved in, IEA
